Organism: Rattus norvegicus
Source: Gene Ontology annotations
Aspect: biological process
Evidence codes: ISO sequence orthology

Genes annotated directly (1):
- Nkx2-1 (NK2 homeobox 1): acts upstream of or within, ISO

Further genes annotated to more specific terms (41):
Ar, Asz1, Bmp2, Bmp4, C12h12orf43, Ctnnb1, Dkk1, Fgf1, Fgf10, Fgf2, Fgf3, Fgf8, Fgfr1, Fgfr4, Frs2, Fzd5, Gata5, Gdnf, Hipk1, Hipk2, Hoxa11, Hoxc11, Hoxd11, Mesp1, Pou2f1,
Pou5f1, Robo1, Robo2, Sall1, Six1, Six3, Sox2, Sox8, Sox9, Spry1, Tfap2a, Wnt1, Wnt2, Wnt2b, Wnt3, Wnt4

GO term: developmental induction
A developmental process involving two tissues in which one tissue (the inducer) produces a signal that directs cell fate commitment of cells in the second tissue (the responder).
Identifier: GO:0031128
Parent terms: is a developmental process
Child terms with annotated genes: organ induction (27); inductive cell-cell signaling (1); Spemann organizer formation (4); lens induction in camera-type eye (7); renal vesicle induction (3)
